Set: EFM-192A
Species: Homo sapiens
Database: Harmonizome dataset COSMIC Cell Line Gene CNV Profiles
Set type: cell line
Association: gene-cell line associations by copy number variation of gene across cell lines
Measurement: copy number variation by microarray

High copy number (190):
NME1-NME2, NME1, NME2, MBTD1, CA10, CACNA1G, WFIKKN2, ABCC3, LUC7L3, ANKRD40CL, TOB1-AS1, TOB1, SPAG9, ANKRD40, HOXB8, KIF2B, GIP, B4GALNT2, HOXB7, IGF2BP1, MIR196A1, ATP5MC1, MIR3185, TTLL6, LINC02089,
UBE2Z, CALCOCO2, HOXB6, HOXB9, SNF8, HOXB13, HOXB-AS3, SNORA21, MIR4727, LASP1, LASP1NB, SPMAP1, RPL23, FBXO47, PCGF2, PIP4K2B, PSMB3, SLCO5A1, CISD3, CWC25, LRRC37A11P, SULF1, TSPYL5, LOC100131347, RUNX1T1,
ARL5C, FLJ46284, PLXDC1, MIR4661, OTUD6B, NBN, PIP4P2, STAC2, RPL19, CACNB1, DECR1, SLC26A7, LINC00534, CALB1, DPM1, KCNG1, MOCS3, FABP9, MED1, MIR3194, FABP5, FABP4, FBXL20, ADNP, FABP12,
PMP2, PAG1, ZBTB10, SALL4, ATP9A, MIR5708, TPD52, NFATC2, GSDMA, LRRC3C, ZNF704, ORMDL3, GSDMB, ZFP64, DOK5, CDK12, TSHZ2, MIR3610, MIR4756, UTP23, RAD21-AS1, CYP24A1, RAD21, BCAS1, ZPBP2,
PFDN4, AARD, EIF3H, NEUROD2, LINC00536, PPP1R1B, MED30, SLC30A8, TNFRSF11B, COLEC10, MAL2, STARD3, DSCC1, SAMD12-AS1, TCAP, PNMT, TAF2, MIEN1, PGAP3, GRB7, ERBB2, MIR4728, EXT1, IKZF3, SAMD12,
ZHX2, DERL1, SACK1A, GSDMC, SACK1A-AS1, C8orf76, DEPTOR, MIR4663, KLHL38, RNF139, ATAD2, HAS2-AS1, NTAQ1, FBXO32, TYW2, MTBP, SNTB1, ZHX1, HAS2, NDUFB9, ANXA13, TATDN1, TMEM65, MTSS1, COL14A1,
MRPL13, FAM91A1, FER1L6-AS1, ZNF572, SNORA31, WASHC5, FER1L6, SQLE, NSMCE2, TRIB1, CCDC26, LINC00861, LRATD2, C8B, C8A, PRKAA2, FYB2, HS3ST3A1, ELAC2, ARHGAP44, MYOCD, PCAT1, MIR1206, LRRC69, MIR1208,
MIR1205, MIR1207, NECAB1, TMEM64, RNU6-78P, RESF1, BICD1, RALYL, LINC02912, CCAT1, POU5F1B, CSMD3, TRPS1, MIR1204, PVT1

Low copy number (3):
AXIN2, NFIA, OR51A4
